MPHOSPH8
Homo sapiens, Harmonizome dataset Pathway Commons Protein-Protein Interactions

M-phase phosphoprotein 8.  (NCBI Entrez Gene Database, 54737)

Link: http://www.ncbi.nlm.nih.gov/gene/54737
Set type: interacting protein
Association: protein-protein associations from low-throughput or high-throughput protein-protein interaction data
Measurement: association by data aggregation

Genes (11):
MTRNR2L1, SH3BP4, H3C2, DNMT3A, MAX, RANBP9, UBC, EHMT1, SUMO2, BMI1, SETDB1
